Organism: Homo sapiens
Source: Enrichr library Cancer Cell Line Encyclopedia
Set type: genes highly expressed in a cancer cell line relative to other lines
Resource: https://portals.broadinstitute.org/ccle/home

Genes (257):
SEPTIN1, ACAP1, ADAM33, AFF2, AIF1, ALDH1A2, ANKRD18A, ANKRD36BP2, AOAH, APBB1, APOL3, ARHGAP19-SLIT1, ARMC12, ARMC2, ARPP21, ASIC1, ATG9B, ATP2B3, BCL11B, BCLAF3, BCORP1, BIN2, BRCA2, C14orf39, C21orf58,
CA5B, CARMIL2, CASC15, CCDC15, CCKBR, CCR8, CCR9, CD1A, CD1B, CD1E, CD2, CD247, CD28, CD3D, CD3E, CD3G, CD5, CD6, CD69, CD7, CD8A, CD96, CDKN2D, CEACAM21, CEBPE,
CEP57L1, CEP63, CHI3L2, CHRNA6, CXorf65, CYP46A1, DBH-AS1, DDX4, DENND1C, DFFB, DIAPH1, DOK2, DRAXIN, DRP2, ELOVL4, FAM13A-AS1, FAM149A, FLJ16779, FYB1, GBP5, GIMAP1, GIMAP6, GIMAP7, GPR174, GPR65,
GRAP2, GRK3, GTF3C5, GVINP1, GZMA, GZMM, H1-5, H2AC4, H2BC3, H3C1, H3C11, H3C2, H3C3, H3C7, H3C8, H4C13, H4C2, H4C6, HAR1A, HCST, HEMGN, HEPACAM, HHIP, HSD11B1, ICOS,
IGHMBP2, IGHV1-2, IPCEF1, ITIH4, ITK, ITM2A, JAKMIP1, JAML, KCTD19, KLHDC1, KLKB1, KLRB1, KRT1, KRT2, KRT72, KRT73, LAIR1, LAT, LCK, LCP2, LDLRAD4, LEF1, LINC00528, LOC100128590, LOC100129858,
LOC100130503, LOC100505491, LOC100505725, LOC100506776, LOC100507039, LOC100507111, LOC100507322, LOC100507525, LOC100507600, LOC257358, LOC338817, LOC400027, LOC619207, LOC641518, LOC646576, LOC728606, LOC729296, LOC79015, LST1, LTB, LY6H, LY9, MATN4, MKI67, MROH8,
MXD3, MYO1G, MZB1, NCR3, NDST3, NEIL3, NEMP2, NFATC1, NKAIN4, NLRC3, NPHP4, NTNG2, NUDT9P1, OGN, P2RY10, PDE7A, PIK3R5, PIKFYVE, PILRA, PLCH1, PLCL1, PLXDC1, POLG, PPM1M, PPP1R1C,
PREX2, PRKCQ, PROZ, PSTPIP1, PTGDR2, PTPRC, PTPRCAP, PVRIG, PYHIN1, RAD21-AS1, RAG1, RBM15, RBM33, RCBTB2, RELL2, RETN, RFC1, RFESD, RGL4, RHEX, RORB, RORC, RRN3P3, RUNX1, S1PR3,
SAXO4, SCAI, SELL, SEMA4D, SH2D1A, SH3GL3, SIRPG, SIT1, SLA, SLA2, SLAMF1, SLAMF6, SLAMF8, SLC18A2, SLC7A3, SLIT1, SMIM24, SNTG2, SOAT2, SPACA9, SPNS3, SRBD1, SRGAP3, TAS2R5, TBC1D10C,
TCF24, TCF7, TESPA1, TEX19, TFDP2, THEMIS, TIGD4, TLX2, TM6SF1, TMEM71, TMIGD2, TNNT3, TNRC6C, TOX, TRAF3IP3, TRAT1, TRBC2, TRDMT1, TRIM36, TSHR, TTC16, TTF1, UBASH3A, UCP1, USP20,
USP44, VPREB1, YPEL1, ZAP70, ZNF101, ZNF718, ZNF831

Gene set: KE37 HAEMATOPOIETIC AND LYMPHOID TISSUE
